malate metabolic process
Drosophila melanogaster, Gene Ontology annotations

The chemical reactions and pathways involving malate, the anion of hydroxybutanedioic acid, a chiral hydroxydicarboxylic acid. The (+) enantiomer is an important intermediate in metabolism as a component of both the TCA cycle and the glyoxylate cycle.

Identifier: GO:0006108
Synonyms: malate metabolism
Parent terms: is a dicarboxylic acid metabolic process
Aspect: biological process
Evidence codes: IBA biological aspect of ancestor; IDA direct assay; IEA electronic annotation; IMP mutant phenotype; ISS sequence or structural similarity

Genes annotated directly (6):
- Men (Malic enzyme): involved in, IMP PMID:12398416
- CG10748 (uncharacterized protein): involved in, IEA
- Mdh2 (Malate dehydrogenase 2): involved in, ISS PMID:45555
- Men-b (Malic enzyme b): involved in, ISS
- Mdh1 (Malate dehydrogenase 1): involved in, IDA PMID:45555; IEA; IBA
- CG10749 (uncharacterized protein): involved in, IEA

Genes annotated directly: involved in, IBA (4):
Fum1, Fum2, Fum3, Fum4
